Organism: Homo sapiens
Source: TransmiR v3, literature

Activated microRNAs (10):
- hsa-mir-17: PMID 25550451
- hsa-mir-182: PMID 23823476
- hsa-mir-183: PMID 23823476
- hsa-mir-18a: PMID 25550452
- hsa-mir-19a: PMID 25550453
- hsa-mir-19b-1: PMID 25550455
- hsa-mir-20a: feedback loop; PMID 25550454
- hsa-mir-29: LX-2, ChIP; PMID 31014673
- hsa-mir-92a-1: PMID 25550450
- hsa-mir-96: PMID 23823476

Transcription factor: SREBF2 (sterol regulatory element binding transcription factor 2)
